Organism: Homo sapiens
Source: GenCC gene-disease validity submissions

Genes (1):
- TSHR (thyroid stimulating hormone receptor): strong (autosomal dominant, Labcorp Genetics (formerly Invitae)) PMID:7920658 PMID:11440271; supportive (autosomal dominant, Orphanet) PMID:23295291 PMID:24947036; strong (autosomal dominant, PanelApp Australia) PMID:7800007 PMID:7920658

Disease: familial hyperthyroidism due to mutations in TSH receptor
Identifier: MONDO:0012203
